Organism: Mus musculus
Source: CellMarker 2.0
Tissue: Skin
Condition: normal

Marker genes (8):
- Ccnb1 (cyclin B1): experiment (PMID 32109378)
- Dcn (decorin): experiment (PMID 32109378)
- Hmgb2 (high mobility group box 2): experiment (PMID 32109378)
- Id1 (inhibitor of DNA binding 1, HLH protein): experiment (PMID 32109378)
- Id3 (inhibitor of DNA binding 3): experiment (PMID 32109378)
- Lef1 (lymphoid enhancer binding factor 1): experiment (PMID 32109378)
- Mt2 (metallothionein 2): experiment (PMID 32109378)
- Ube2c (ubiquitin-conjugating enzyme E2C): experiment (PMID 32109378)

Cell type: Germinative layer cell, Skin
Papers: The Molecular Anatomy of Mouse Skin during Hair Growth and Rest. Cell stem cell 2020 (PMID 32109378)
